Organism: Mus musculus
Source: Rat Genome Database disease ontology annotations
Evidence codes: IAGP association of genotype and phenotype; ISO sequence orthology

Genes annotated directly (13):
- Slc19a1 (solute carrier family 19 (folate transporter), member 1): susceptibility, ISO PMID:22868813
- Gdf1 (growth differentiation factor 1): ISO from CTD PMID:17924340
- Dvl2 (dishevelled segment polarity protein 2): IAGP from MouseDO
- Mid1 (midline 1): ISO from ClinVar PMID:16757948
- Mthfr (methylenetetrahydrofolate reductase): susceptibility, ISO PMID:22868813
- Chd7 (chromodomain helicase DNA binding protein 7): ISO from ClinVar PMID:16155193
- Dnah5 (dynein, axonemal, heavy chain 5): ISO from ClinVar PMID:11788826
- Pkd1l1 (polycystic kidney disease 1 like 1): ISO from ClinVar PMID:25741868
- Cfc1 (cryptic, EGF-CFC family member 1): IAGP from MouseDO
- Hspg2 (perlecan (heparan sulfate proteoglycan 2)): IAGP from MouseDO
- Med13l (mediator complex subunit 13-like): ISO from ClinVar PMID:14638541
- Pdzd7 (PDZ domain containing 7): ISO from ClinVar PMID:20440071
- Dnaaf1 (dynein, axonemal assembly factor 1): ISO from ClinVar PMID:16199547

Genes annotated directly: ISO from ClinVar (8):
- Acvr1b (activin A receptor, type 1B)
- Pclo (piccolo (presynaptic cytomatrix protein))
- Hecw2 (HECT, C2 and WW domain containing E3 ubiquitin protein ligase 2)
- Dnah6 (dynein, axonemal, heavy chain 6)
- Sin3a (SIN3 transcription regulator family member A)
- Bmp2 (bone morphogenetic protein 2)
- Cfap300 (cilia and flagella associated protein 300)
- Cfap46 (cilia and flagella associated protein 46)

Further genes annotated to more specific terms (25):
Add1, Celsr1, Dll4, Dnaaf11, Ece1, Foxh1, Gata4, Gata6, Gria4, Isl1, Kmo, Mycn, Nkx2-5, Nkx2-6, Nodal, Pign, Scn2a, Setd5, Smad2, Supt16, Tbl1xr1, Tbx1, Tbx2, Yes1, Zfpm2

Disease: dextro-looped transposition of the great arteries
A congenital heart disease characterized by complete inversion of the great vessels where the aorta incorrectly arises from the right ventricle and the pulmonary artery incorrectly arises from the left ventricle.
Identifier: DOID:0060770
Synonyms: congenitally uncorrected transposition of the great arteries; congenitally uncorrected transposition of the great vessels; dextro-looped transposition of the great arteries 1; D-TGA; DTGA1; great arteries transposition
Parent terms: is a congenital heart disease
Child terms with annotated genes: multiple types of congenital heart defects 6 (1); double outlet right ventricle (32); Congenitally Corrected Transposition of the Great Arteries (1)
